# PLK4 (polo like kinase 4)

Organism: Homo sapiens
Source: KEA3, PhosphoSitePlus 2021 library
Content: substrates from PhosphoSitePlus

Substrates (9):
- ACTR2 (actin related protein 2)
- CCP110 (centriolar coiled-coil protein 110)
- CEP131 (centrosomal protein 131)
- CPAP (centrosome assembly and centriole elongation protein)
- FBXW5 (F-box and WD repeat domain containing 5)
- NEK7 (NIMA related kinase 7)
- PCM1 (pericentriolar material 1)
- PLK4 (polo like kinase 4)
- STIL (STIL centriolar assembly protein)
